ear development (GO:0043583)
Rattus norvegicus, miEAA, GO Annotations indirect mature

microRNAs (8):
- rno-miR-16-5p
- rno-miR-1-3p
- rno-miR-222-3p
- rno-miR-15b-5p
- rno-miR-214-3p
- rno-miR-34a-5p
- rno-miR-221-3p
- rno-miR-24-3p
